Organism: Xenopus laevis
Source: Gene Ontology annotations
Aspect: biological process
Evidence codes: IEA electronic annotation

Genes annotated directly: acts upstream of or within, IEA (4):
ptk2.L, ptk2b.S, ptk2b.L, ptk2.S

GO term: signal complex assembly
The aggregation, arrangement and bonding together of a set of components to form a complex capable of relaying a signal within a cell.
Identifier: GO:0007172
Synonyms: signal complex formation
Parent terms: is a regulation of signal transduction; is a protein-containing complex assembly
